HOM IDH vs WT IDH GMP
Homo sapiens, Enrichr library Enrichr Users Contributed Lists 2020

Set type: gene lists contributed by users
Resource: https://maayanlab.cloud/Enrichr

Up-regulated or higher (333):
AZIN2, HACD4, SNHG20, TSHR, EDNRA, FBXO11, ACOT2, HS3ST3B1, MFSD11, CFAP36, TBC1D9B, MYO1C, ZRSR2P1, SCOC, SP140L, INTS3, MOGAT2, IFNAR2, LAMTOR3, NBR1, ANKRD13D, MAFB, TSPAN17, ALG14, ARHGAP35,
BAZ2A, CRK, ITM2B, GAS2L1, MAGI3, TMEM59, MXD4, ITPK1, SP140, PDE8B, HMOX1, CTNNB1, LIFR, PKN2, TCN2, PITPNM1, COPZ2, HCK, KSR1, RAB12, GDA, TM9SF2, LDLRAD3, CSF3R, LAIR1,
MCUR1, SETD7, TTLL1, TOM1L2, PBX3, TMEM176B, BMF, F10, TMEM221, SBNO2, NXT2, UCP2, CTSL, DUSP3, HOXA5, GCNT1, ULBP3, RELB, STAU1, AKR1B15, CTSV, HCFC1R1, SELL, LSM12, SPATS2,
RHBDF2, PI16, LGALS8, PCGF3, ARRB2, MILR1, PRMT2, PCYT1A, CORO2A, WASL, GLIPR1, FAM234B, DYRK1B, TEX2, STX12, NLK, ANGPTL7, SERINC1, DRAM2, ADAM11, BOD1, RHOQ, FNIP1, EMILIN2, SELENOM,
ULBP2, NCMAP, CTSF, MINDY2, LMO1, MOSPD1, EVI2A, ZRSR2, DHRS3, PADI2, NECAP1, SLC38A12, DHRS7B, BIN2, SLC46A1, RCN1, INPPL1, LPO, GM2A, EYA1, TPD52, SNTA1, PIK3R5, PDLIM4, STXBP3,
FEZ2, RND1, PTPRE, CAMK1, HECTD2, FCGR2C, GSN, DMXL2, LAPTM4A, BOD1L2, TMEM176A, MGAT4B, MLXIP, B3GNT3, TMEM86A, UBE2H, GPR146, FAM8A1, GRN, STAM2, HOXA7, TTLL3, FKTN, FCGR2B, ADAM9,
CPEB4, TMEM63B, GAS7, CASK, ULBP1, IFT80, PAPSS2, PPP1R9B, ABI3, INPP5A, FAM174A, IDH1, TCP11L2, MAFG, UBE2W, ZBTB4, TNFRSF1A, GNA11, CUX2, NEURL3, GNS, MMP19, SESN2, SYTL1, ADAMTSL4,
RABEP1, ADAP2, COPS7A, ACOT1, P2RX4, IFT57, PADI4, HOXA9, BMPR2, RAB3IP, IFFO1, ARF4, CRIPT, EVA1B, PDLIM2, ST6GALNAC3, COG4, DAG1, SLFN5, CDK16, TSEN34, ACBD5, IFNAR1, SLC30A2, DYNC2LI1,
ITGB3, RAB2A, ATP6V1E1, SMUG1, IL10RB, IGF2BP3, PLIN2, RNF167, TLCD1, KLF7, LY75-CD302, GNB5, IFNGR2, WIPI1, NT5E, PDE1B, KCTD21, TDRD5, HPSE, MEIS1, ELF2, OOSP2, DEPDC7, TSPOAP1, ITGA6,
HEXB, LY75, NCEH1, WFS1, PDZD4, SH3GL1, GNG12, DSTN, SLC35F6, RARG, ERRFI1, RGL2, VPS54, CLEC7A, CLTA, TWF1, SKIDA1, PERP, KDELR1, RXRA, SMURF2, SGCE, FAM20C, ADAM15, BCL6,
SLC12A9, LIMA1, FAM114A1, SMAD5, FAM117A, POLG2, NSF, TAOK1, EVI5, DDX17, CARHSP1, LAIR2, CRTAP, METRNL, CFL2, ACBD4, SLC31A2, CHST14, YPEL3, PRKAB2, SMOX, HMCES, CYB5R3, ATP11A, DENND2A,
DCAKD, MPO, POSTN, CD300LB, COPG1, BAG3, ZDHHC9, LMF1, OLR1, TMEM38B, HAGH, NFKB2, FBXL20, FAHD1, RNF149, RRAS, NKX2-3, PCP4L1, SUSD1, LAT2, TGFBR1, MAP3K9, FCGR2A, FITM2, SFXN2,
AKR1B10, VAMP3, ST3GAL1, ITGAV, STAB1, ECM1, PPP2R5B, DNAJB14, KIFC3, SRXN1, ABCA13, PLOD1, RAB3A, ADIPOR2, RNF185, PAM, SQOR, NATD1, AKT1S1, GCLM, ASPH, RAB1A, NRG4, CD300A, MOCOS,
HGS, ALDH6A1, EXTL2, PLEK, ABHD6, ITGB5, PECAM1, HIVEP2
